# SOCS2-AS1 (SOCS2 antisense RNA 1)

Organism: Homo sapiens
Source: LncTarD

Positively regulated targets (2):
- CUEDC2 (CUE domain containing 2): Kawasaki disease, ceRNA(miR-324-5p), cell proliferation(+);apoptosis process(-); PMID 32688371
- SOCS2 (suppressor of cytokine signaling 2): Colorectal cancer, ceRNA(miR-1264), cancer progression(-);cell metastasis(-); PMID 32437330

Negatively regulated targets (1):
- TNFSF10 (TNF superfamily member 10): Prostate cancer, epigenetic regulation, chemoresistance(+);cell growth(+);apoptosis process(-); PMID 27342777
